Machado-Joseph disease
Caenorhabditis elegans, Alliance of Genome Resources disease annotations

An autosomal dominant cerebellar ataxia that is characterized by slow degeneration of the hindbrain and has material basis in expansion of CAG triplet repeats (glutamine) in the ATXN3 gene.

Identifier: DOID:1440
Synonyms: autosomal dominant striatonigral degeneration; Azorean ataxia; Azorean disease; Azorean Neurologic Disease; Joseph Azorean Disease; Joseph Disease
Parent terms: is a autosomal dominant cerebellar ataxia
Evidence codes: IEA electronic annotation; IMP mutant phenotype

Associated genes (5):
- cat-1 (Major facilitator superfamily (MFS) profile domain-containing protein): marker via orthology, IEA based on Slc18a2 (Rno)
- bec-1 (Beclin homolog): marker via orthology, IEA based on BECN1 (Hsa)
- atx-3 (Ataxin-3 homolog): implicated, IMP PMID:21317884 | implicated via orthology, IEA based on ATXN3 (Hsa); IEA based on ATXN3 (Hsa), Atxn3 (Mmu) | marker via orthology, IEA based on ATXN3 (Hsa)
- cat-2 (Biopterin-dependent aromatic amino acid hydroxylase family profile domain-containing protein;Tyrosine 3-monooxygenase): marker via orthology, IEA based on Th (Rno)
- gfat-1 (glutamine--fructose-6-phosphate transaminase (isomerizing)): implicated, IMP PMID:32086012
